Organism: Rattus norvegicus
Source: Rat Genome Database disease ontology annotations
Evidence codes: ISO sequence orthology; ISS sequence or structural similarity

Genes annotated directly (2):
- Atp8a2 (ATPase phospholipid transporting 8A2): ISO from CTD; ISO from ClinVar PMID:25741868; ISS from MouseDO
- Vldlr (very low density lipoprotein receptor): ISO from CTD; ISO from ClinVar PMID:18043714

Further genes annotated to more specific terms (2):
Wdr81, Ca8

Disease: cerebellar ataxia, impaired intellectual development, and dysequilibrium syndrome
A syndrome characterized by congenital onset of nonprogressive cerebellar ataxia, disturbed equilibrium, and mental retardation, associated with cerebellar hypoplasia.
Identifier: DOID:0050997
Synonyms: autosomal recessive cerebellar ataxia with mental retardation; autosomal recessive cerebellar hypoplasia with cerebral gyral simplification; CAMRQ; CAMRQ syndrome; cerebellar ataxia and mental retardation with or without quadrupedal locomotion; cerebellar ataxia, mental retardation, and disequilibrium syndrome
Parent terms: is a autosomal recessive cerebellar ataxia; is a intellectual disability; is a syndrome
Child terms with annotated genes: cerebellar ataxia, impaired intellectual development, and dysequilibrium syndrome 1 (1); cerebellar ataxia, impaired intellectual development, and dysequilibrium syndrome 2 (1); autosomal recessive spinocerebellar ataxia 34 (1); cerebellar ataxia, impaired intellectual development, and dysequilibrium syndrome 4 (1)
